# pinocytosis

Organism: Xenopus tropicalis
Source: Gene Ontology annotations
Aspect: biological process
Evidence codes: IBA biological aspect of ancestor; IEA electronic annotation

An endocytosis process that results in the uptake of liquid material by cells from their external environment; literally 'cell drinking'. Liquid is enclosed in vesicles, called pinosomes, formed by invagination of the plasma membrane.

Genes annotated directly (1):
- snx5 (sorting nexin 5): acts upstream of or within, IEA | involved in, IBA

Further genes annotated to more specific terms (1):
- snx33 (sorting nexin 33)

Identifier: GO:0006907
Synonyms: fluid-phase endocytosis
Parent terms: is a endocytosis
Child terms with annotated genes: macropinocytosis (1)
